Organism: Homo sapiens
Source: MSigDB 2026.2.Hs, KEGG MEDICUS pathways

Members (6):
- GPHN (gephyrin)
- NRXN1 (neurexin 1)
- NLGN2 (neuroligin 2)
- NRXN2 (neurexin 2)
- NRXN3 (neurexin 3)
- ARHGEF9 (Cdc42 guanine nucleotide exchange factor 9)

Set: KEGG_MEDICUS_REFERENCE_GEPHYRIN_CONTAINING_COMPLEX_AT_INHIBITORY_SYNAPSE
Pathway Definition from KEGG: NRXN == NLGN2 == GPHN == ARHGEF9. Gephyrin-containing complex at inhibitory synapse. Pathway ID: N01890. Pathway type: Reference. Pathway class: nt06544 Neuroactive ligand signaling.
Exact source: N01890
